GO term: outer kinetochore
Species: Xenopus tropicalis
Database: Gene Ontology annotations
Description: The region of a kinetochore most external to centromeric DNA; this outer region mediates kinetochore-microtubule interactions.
Identifier: GO:0000940
Synonyms: condensed chromosome outer kinetochore; condensed nuclear chromosome outer kinetochore; outer kinetochore of condensed chromosome; outer kinetochore of condensed nuclear chromosome
Parent terms: is a protein-containing complex; part of kinetochore
Child terms with annotated genes: MIS12/MIND type complex (4); Ndc80 complex (4)
Aspect: cellular component
Evidence codes: IBA biological aspect of ancestor; IEA electronic annotation; ISS sequence or structural similarity

Genes annotated directly (4):
- spdl1 (spindle apparatus coiled-coil protein 1): part of, ISS; IEA
- ska3 (spindle and kinetochore associated complex subunit 3): part of, IEA; ISS
- ska1 (spindle and kinetochore associated complex subunit 1): part of, ISS
- ska2 (spindle and kinetochore associated complex subunit 2): part of, IEA; IBA

Further genes annotated to more specific terms (8):
- dsn1 (DSN1 homolog, MIS12 kinetochore complex component)
- mis12 (MIS12 kinetochore complex component)
- ndc80 (NDC80 kinetochore complex component)
- nsl1 (NSL1, MIS12 kinetochore complex component)
- nuf2 (NDC80 kinetochore complex component NUF2)
- pmf1 (polyamine-modulated factor 1)
- spc24 (SPC24, NDC80 kinetochore complex component)
- spc25 (SPC25, NDC80 kinetochore complex component)
